skin (part 1 of 2)
Homo sapiens, Harmonizome dataset TISSUES Text-mining Tissue Protein Expression Evidence Scores

The integument of an animal (as a fur-bearing mammal or a bird) separated from the body usually with its hair or feathers. (BRENDA Tissue and Enzyme Source Ontology, BTO_0001253)

Set type: tissue
Association: protein-tissue associations from automated text-mining of biomedical literature
Measurement: association by text-mining

Genes (5817):
TYR, IVL, FLG, MITF, ADAMTS2, KRT14, LORICRIN, TP53, KRT10, INS, DSG1, FN1, PLAT, TYRP1, DSG3, MMP1, TGFB1, CD4, KRT1, TNF, IL1A, ASPSCR1, MC1R, CRP, KRT16,
MLANA, COL7A1, COL17A1, TGM1, ICAM1, KRT5, IL6, COL1A2, IL1B, CDH1, FGF7, ALB, CLEC2A, EGFR, DCT, LEP, CD34, PMEL, PCNA, KRT15, IFNB1, FGF2, HRAS, MMP9, CD68,
DSP, AR, IGF1, JUN, POMC, CDKN2A, CDSN, MMP2, SLC6A4, PTCH1, F2, CD207, NOTCH1, AKT1, KRT17, KLK7, S100A7, MGAM, SPINK5, APOE, CXCL8, PTGS2, COMT, CASP14, CASP3,
CD44, KRT81, BCHE, CD79A, CSF2, SOD2, ALPP, KRT86, GOLPH3, TIMP1, VDR, ALPL, KITLG, ALPG, CAMP, PAX3, CCL2, SOX10, ENO2, TSKU, ODC1, LYZ, CDKN1A, CAT, SHH,
NGF, KRT8, CCL17, HBA2, MYO5A, GLB1, DNAH8, JUP, PPARG, KLK5, MLPH, DSC1, FOS, KRT7, MMP3, CCND1, BDNF, TNC, TCHH, S100B, S100A9, ATP12A, ATP4A, RAB27A, TNFRSF1B,
KLK3, ABCA12, NOTUM, CD86, ITGA2, GBA1, FBN1, TAC1, CXCL1, HBA1, PLG, DSC3, COL1A1, FGF1, KRT20, CXCL10, NPS, CALCA, KRT2, DEFB4A, DDC, STAT3, ELN, KRT13, FGFR2,
NHS, KRT4, CCL27, AMACR, ITGA6, DCN, PPL, TRPV3, TGM3, TSLP, KRT9, DSG4, SMUG1, TGFB2, MARK3, BAX, HTR2A, VEGFA, MMP14, NBAS, PKP1, S100A8, KLF4, ERBB2, KRTAP11-1,
PEPD, SP6, CRABP2, NF1, OCA2, GJA1, SMAD2, LMNA, ACHE, THY1, DRD4, PTH, HBEGF, NCAM1, CDK4, HOXC13, ACP3, AQP3, CCL20, KRT6A, FTH1, CARS1, IL10, ACE, TLR2,
HSPA4, IFNA1, DSC2, MAPK1IP1L, IL2, CCN2, LOX, CD1A, F8, SMAD3, EDNRB, TSPO, TBX1, ESR1, PRRC2A, MKI67, BMP4, FTL, DNTT, SFN, SRC, HLA-C, IL4, TP63, LIPE,
CD40, DRD2, IL1RN, GLI1, GUSB, EDN3, SLITRK1, PLAU, TF, SOX2, LPP, CD83, CSN1S1, MAOA, CSTA, SHBG, CD1C, ETV3, GJB2, LPL, SEBOX, NGFR, SPRR1B, NDUFS7, ASRGL1,
AREG, TIMP2, PPAN, F2RL1, RB1, LRP5, GPX1, LAMA3, PTHLH, MMP13, ITGB1, CYP2D7, PTEN, KRAS, FASLG, MMP8, NES, NOVA2, DSG2, CDK2, CYP2D6, HLA-B, DECR1, ACTG1, TERT,
HAS2, GOT2, CMAS, ALOX12B, PPARA, ANXA5, NRAS, XPC, TGFB3, FOXD3, CD80, TLR4, GPX5, SELE, SLC24A5, FERMT1, LAMB3, MRS2, MPO, RETN, TRPV1, SERPINE1, VCAM1, HMOX1, RDH11,
HTR3A, FOXN1, FOSB, GPX4, MGP, PLIN1, MTOR, CD36, MAPK8, F3, HAS3, BNC1, HLA-A, CTSB, ADSL, GJB3, CALM1, IKBKG, LPAR6, GJB6, IGFBP3, RAC1, ATM, XPA, GSTA1,
HACL2, RNASE7, VCL, GSTA4, MAPK14, RAC3, KLK6, PDGFB, GLI2, STAT1, COL3A1, CASP8, STS, TGFBR2, VWF, ITGAM, KRT31, BMP2, IMPACT, LEF1, ITGB4, SCARB2, CAPS2, ALOXE3, NDUFB8,
NR3C1, IL31, PPARD, GSTA3, BSN, PARP1, CCR5, GSTA2, AHR, FASN, VIM, BCL2L1, CALM3, CLDN1, FLNA, FOXO4, NDUFS4, CRLF1, CALM2, ZHX2, SMO, CCR6, CYP1A1, SMAD4, SCARB1,
SRMS, CXCL9, VCAN, MRPL49, GHRL, FSCN1, HAS1, LAMC2, SDC1, ATP2C1, CARD17P, SCEL, KRT19, FABP4, MARK2, BCL2, B3GAT1, CCR7, NFKBIA, OAT, CDH2, PPIG, TNFRSF1A, SMAD7, ELANE,
LSS, ASIP, LGALS7B, INSR, SPARC, NANOG, IRF6, TFRC, PDPN, TTR, LAMB2, ANKK1, G6PD, KNG1, MDS2, LAX1, ACTB, BIRC5, MELTF, ATG4C, RAB38, MB, APOB, NOG, DCXR,
CCL22, FGF10, SMPD1, TLR3, MET, RARS1, FMR1, NIPAL4, SCD, CXCR2, DRD3, KRT71, MDM2, KRT3, CCL3, CXCR3, GRHL3, RBP2, NID1, TNFSF10, S100A11, GJB4, CLDN7, B2M, CCL5,
DST, SOX9, FLG2, CTSD, LAMP3, CRH, SRY, CTSC, DEFB103B, KRT18, LIPH, SPRR3, H2AX, LGR5, CYP27B1, PRL, PNP, OCLN, ATP2A2, KRT6B, FOSL1, CD209, MPIG6B, CCL13, HGF,
MAF, KRT35, H3-3B, H3-3A, CBS, LARS1, SLC6A3, S100A6, H3-7, RBP4, SST, LGALS3, ECM1, GNAS, GAA, DES, MARS1, EDN1, TGM5, SPP1, RPTN, GADD45A, KRT75, OPRM1, CREB1,
RNASE2, ATXN3, MYDGF, COL6A1, PIP, POLI, MMD, S100A2, GAPDH, MAPK3, ARSH, GOT1, PRF1, ELP1, LY96, CYLD, HEXA, SIK1, JAK2, ITGA3, LGALS1, FTO, TES, FBF1, BBS2,
SERPINA2, CMA1, PER1, TH, TJP1, CTNNB1, PADI1, SREBF1, MSH4, IL18, OR10K2, AVPR2, TFAP2A, CTSS, NME1-NME2, NME2, S100A3, WNT10B, EFS, SULT2A1, MC5R, MNX1, HAND1, IGF1R, IL2RA,
CASP9, BRCA1, CD40LG, SPINK9, NFIC, EVPL, TMC8, KRTDAP, GFAP, EPO, WNT3A, LRIG1, AMD1, KIT, MAOB, GZMB, PDSS2, ASAH1, TXN, NPY, ATN1, BGN, SLC2A1, MYC, NFIX,
TRPM1, STYK1, CD200, FBLL1, F9, REL, ITGAL, PLA2G1B, BGLAP, KRT72, LDLR, FGFR1, PDSS1, BMP2K, MMP10, NAMPT, MYB, FBL, FGD1, MIB1, VASP, HSPD1, SLC6A2, PI3, SYP,
FXYD1, SLC17A5, BMI1, CD163, SNRPD1, MIF, CXCL11, JUND, CDC42, ABCG2, LGALS4, DEFB103A, FLCN, SLC45A2, IDUA, KLK8, HCAR2, GSTP1, CHGA, THUMPD1, MAPT, PGRMC1, AGPS, GGT1, GAN,
CD58, TLR7, SMNDC1, RAB32, RNASEH2A, PGR, ARSA, THBS1, DTNBP1, PTGER4, HTR1A, CAV1, MCAM, MIR203A, SOCS3, PROM1, SPRR2A, IFNA2, AATF, GSR, AQP4, ETS1, PTPN11, RELA, OR10R2,
MCM8, CD1B, MIR211, HIF1A, CNR1, BPI, CD5, HLA-DRB1, SERPINB1, CTSL, BSG, ERBB3, LXN, KRT74, PSMB4, DLL1, EDNRA, CDKN1B, ABCB4, MMP7, TMC6, HRNR, CD276, FGF5, PER2,
MSH2, RPTOR, PNPLA2, NDUFS2, UBE3A, MUC5B, HPRT1, POU2F3, SLURP1, DNM2, PIGY, MLH1, GJB5, EDARADD, PRSS8, JUNB, CDR1, TRPV4, TRH, SIRT1, MCOLN1, HSD11B1, CTSV, DMKN, PC,
SP9, CCL11, GDNF, PPP1R12A, ST14, FOXP3, HHAT, MLX, DKK1, PSAP, APOA1, MBP, TPH1, C5AR1, ITGA4, NOTCH4, PAH, PLAAT4, LAMP1, FST, COG2, KRT34, LUM, CCNB1, FBLN5,
PTGIS, LGALS7, WNT10A, PTPRD, WASF3, LIG3, MMP12, MSX2, UBA52, PRDX5, CRHR1, KRT38, KLF10, RBBP9, SP1, HNF4A, SERPINB6, LAP3, NTF3, SDC2, CTRL, FSCN2, GCH1, KRT32, FUT4,
POU3F2, MMP28, CLEC4C, HMGCR, HSD17B1P1, CD19, FSCN3, LTF, BMP7, SRSF1, TOP1, ACAN, CALML5, MX1, GSTM1, HAL, DAND5, GCG, PLOD1, ANXA2, GPANK1, PTPRC, LPA, MC4R, GNPAT,
CDK1, DDB2, NOS3, SNAI2, TGFBR1, ESR2, IDS, CDK6, TRPA1, TRIM37, FLT1, SKI, HSP90AA1, MAP9, TARS1, CD63, SMARCA2, MSX1, HPS1, LCE3C, CYP1B1, CD7, NOTCH3, IGF2, CER1,
TIA1, CXCL12, WDFY2, CHRD, MMP19, ANXA1, SERPINH1, PRKN, ZNF750, FBN2, IDH2, KRT12, RAB8A, PROS1, MECOM, TRPS1, RAP1GDS1, CADM1, SERPINC1, KMT2A, FCER2, MANBA, GALNS, PTMS, PANX1,
IRF1, ADA, TNFRSF11A, GHR, KRT85, CES1, ADCY2, C3, GDF6, OR4F29, TSPAN10, MTHFR, IRS1, EDAR, THBD, MME, MLXIPL, DEFB1, GALC, KRT83, PTPN12, EPHA4, DPP4, COL5A1, ALOX15B,
PXN, SERPINB2, MYD88, HPR, INPP5J, PRSS21, FRY, CASR, IL31RA, ELOVL6, CCL19, CMPK1, IL17A, CCL21, MNT, CXCL2, A4GALT, DCD, SLC67A1, FGFR3, TLR1, MTR, CLDN4, PTGS1, FUS,
LY75, FRAS1, RPS19, ACRV1, DPT, GNRH1, CD109, LEPR, FBXO17, WNT5A, SLC12A3, HPSE, CCR2, HLA-DMA, COL6A3, HMGB1, ICAM3, HECA, GSN, KRT33A, CANX, FKBP5, ITGA5, CFH, IGHV3-30,
CST7, ASPRV1, TLR9, TNXA, KDR, TNXB, IFNG, ITGAE, TIMP3, CORT, HP, THBS2, HPGDS, SARS1, GNB3, ID1, HRH1, KLK14, SLC25A3, RARRES2, NFE2L2, NPC1, UCP2, PLS3, IRX2-DT,
RDH16, HBD, RBPJ, WNT1, ILK, ADRB2, CLEC6A, PHYH, VIP, IL20RA, ARHGEF1, ABHD14A, PGF, PHLDA1, PIDD1, YY1, FURIN, ADRA2A, SLC5A7, CALR, FGA, BTC, EGR1, ANGPTL4, EML1,
DNASE1L2, LCE3B, AHSG, NLE1, RHO, MIXL1, LIG1, ALDH3A2, ALDH2, AMY1C, AMY1B, RNASE3, CABIN1, MUC1, AMY1A, SELP, UNG, JAG1, MICA, ERBB4, TMBIM6, CTSA, E2F4, GSTT4, IDH1,
ACADS, GSTT1, ERCC2, EMD, CHEK1, OR10K1, TNFRSF14, CYP26A1, SCN10A, NDUFA1, LCE3A, HLA-E, GRAP2, ANKRD27, TGM2, OSM, TFE3, GPR143, NDUFS3, HDAC9, KEAP1, FES, LYNX1, ENO1, ALDH18A1,
IL20RB, CEBPD, MMP11, OSMR, IL13, MCM7, CP, KRT37, PEG10, CDKN2B, MED4, HBB, CHRNA4, DBH, GGT2P, LATS1, ZMPSTE24, SPG7, CCHCR1, SLC27A4, PLEC, ADAM17, GAP43, CYP2C19, ITGAX,
LCN2, ANK1, TOP3A, CYCS, ATF3, SPINK6, TLR5, LGR6, ACCS, EDA, CDKN1C, CTNND1, PPARGC1B, OPN4, LCK, CA2, PCLAF, EED, RET, NTF4, TPH2, METTL13, FLT3, ESF1, PPBPP1,
IQCB1, KAZN, NECTIN1, EREG, GIT2, RXRA, ELOVL3, PDE5A, PADI3, TBP, HOPX, OR10T2, GNA11, ERCC5, LYST, EPGN, RBP1, MAP2K3, PIK3C2A, NFX1, CYP2B6, PTS, HPS3, SEPTIN3, IL1R1,
OR6B2, SOSTDC1, AFP, CRYZ, LVRN, ADIPOR1, SGSH, LMNB1, CDH3, NCR3, CST6, S100A4, MBD1, SYTL2, CD6, IDO1, CALB2, CXCL5, GFER, CD69, SHKBP1, CCR3, HYAL1, HDAC1, FADS2,
BCR, UGCG, LBR, DNMT3B, F7, ABCB5, IL19, EWSR1, MRC1, COL4A5, HPS6, PAF1, STAT6, XIAP, NOTCH2NLA, GH1, TYRO3, CYP1A2, BMP1, ALLC, FGF4, AVP, C1S, ECI1, DHFR,
CLEC10A, OVOL1, TFAM, TGDS, SMARCA4, IL23A, PTOV1, SDF4, COL5A2, SPTLC2, TG, CCL26, TACR1, XRCC6, KLHL27, MYRF, COG4, CFL1, ERAS, COL6A2, SOX18, GET4, PLCG1, PLIN2, MAEA,
IL3, SAA1, SRD5A2, MEMO1, CYGB, CCL24, PAX6, IL24, FZD6, CHRM2, S100A7A, FLII, HYAL2, EGOT, PTK7, RARG, CD9, NRN1, VASN, PHACTR1, USF1, IARS1, ZFPM1, ALK, SERPINB13,
KCNJ13, PCBD1, HLA-DQB1, ADRB3, GREM2, CALD1, CD59, DAXX, PYCR1, SLPI, PPIB, CLDN6, S100A10, MS4A2, MED1, FXN, PRAMEF9, HTRA2, DNMT1, MATN2, ABCB1, HTR2C, MED10, ADIPOR2, CLNK,
DICER1, GHRH, CCL4, TUBA1A, IL22, GNLY, MALL, TRPM8, PPP4C, CARS2, RGMB, ADH5, LRRK2, UCP1, HAND2, SUB1, NELFCD, CSF1R, CCNA2, CTLA4, BNC2, OPRK1, JMJD6, MATK, SOCS1,
GPI, ELAVL1, HSD17B6, NPC2, XBP1, PTGDS, FYN, S100A12, WARS1, LYVE1, DR1, HGS, APOLD1, LYPLAL1, OMD, MRPS7, GCLC, GLS2, ITGB2, ADAM10, SPINT1, GLI3, FUT2, ITPA, CLDN11,
PTCH2, PTPN22, ARPP21, ACKR1, TFCP2, UBE2QL1, CLEC2B, PROX1, MPLKIP, RICTOR, IGFBP5, CD151, HSPA1A, OR2AT4, EN1, CLEC3A, DLK1, ID2, SERPING1, LIF, LHX2, NAGLU, HCRT, SPRR1A, PYY,
FREM1, CCK, CLIC4, CCL8, PER3, KLK11, SERPINF2, HVCN1, JAK1, NMS, HSD3B1, HRH4, BANF1, FBXW2, TPO, GSK3B, HSPG2, AAGAB, HSPA1B, PIK3CA, UBC, ERVW-1, LPO, PTER, ANPEP,
GPR83, CSF3, NAA50, KAT2B, MBTPS1, MAPK9, PLOD2, CCL18, FERMT2, FAIM2, ZAN, CSF2RA, RASA1, FBXO11, MC2R, RAP2B, NQO1, SH3BP5, RNGTT, GNA15, GSAP, DDB1, RPS27A, RAB27B, BMP6,
PTAFR, SAR1A, CLOCK, WDHD1, UBB, ADM, FMOD, AGO2, HOXB7, HMGA2, GSS, PRKDC, KRTAP1-1, CDIPT, PDGFRA, BRCA2, RBM4, NOTCH2, MACF1, M6PR, ITGA2B, EPRS1, DGAT1, FABP3, NEFH,
VEGFC, PON1, IKBKB, USP39, WNT7A, RPS6KB1, ACSL1, KDELR1, NUMB, LCE5A, IL17C, CA9, SLC18A2, GNAQ, ERCC6L, IL33, TAP1, CYP24A1, CA3, TEF, OCM, RNASE1, PLCH2, CDR2, CCL7,
CCN3, CFD, CFI, ZNF10, SDC4, MFAP2, PITX1, SPAM1, APP, IGLV5-52, RPGRIP1L, PCP2, GRHL1, PPP6R2, KRT33B, IL22RA1, COL18A1, RUNX2, GBP4, HADHA, GATA3, DCK, COMP, MFGE8, RFXANK,
RALA, HSPA6, PLOD3, SRRM1, MYOD1, CGA, FOXP2, ANGPTL6, LGR4, CD24, DCTN1, UBR5, IGFBP2, TGM4, CHURC1, CHRFAM7A, SMTNL1, NFIB, ACACA, MMUT, ASCL1, IGFBP1, GRB2, PKP3, COASY,
MECP2, H2AC20, CXCR1, H2AC18, H2AC19, GRIK3, ABCA1, ABCC6, SERPINF1, DOCK6, NTS, JAML, FA2H, MTSS1, CCN1, CTSE, TP73, UBR1, ALDH1A3, SEMA3A, PORCN, HSD17B4, F2R, FADD, GADD45G,
HADH, AGT, TRIM47, RAB1B, ABO, AP1M2, PGK1, NOS2, PGM1, PSIP1, ANXA9, TRIM21, ARF3, DDIT3, BCL6, HSD11B2, ATR, SSH1, ATP11A, YAP1, HTT, STX17, IL5, EFEMP2, PRTN3,
CHIT1, DMD, ANGPT1, E2F6, PDGFRB, MVK, TOX, HLA-G, ABCB6, EDA2R, ITLN1, MCM2, GRP, FABP5, KRT25, SMN2, LIG4, DGAT2, AQP5, CTSH, MYG1, E2F5, ELF3, PDHA1, FDFT1,
EPCAM, PDCD4, NT5E, RACK1, CPT2, PKP2, AP3B1, MC3R, SRR, TNFSF13B, AQP7, MDH1, CTBS, AP2M1, LSM4, FHL1, SELL, EZR, PF4, PTPN1, CTTN, LALBA, A1BG, AGER, ITGB6,
GADD45B, SOD3, GNB1, GAD2, CARTPT, TMEM132D, AXIN2, SOCS2, CR1, SZRD1, PNMA2, MGAT5, HSPA8, GRIK4, ADORA2A, TLR6, SOX5, CLCN6, ATP6AP1, FHIT, RUNX1, CASP5, GPNMB, NUMA1, CEBPB,
STX8, UST, FDPS, IVD, TRIM16, H4C3, H4C2, H4C1, H4C6, H4C5, H4C4, H4C12, H4C11, H4C9, H4C8, H4C15, SLC50A1, CDIP1, H4C14, SKAP2, H4C13, PDE8B, SNRNP70, H4C16, ANG,
MAP2, SLC25A16, MIR21, TECR, SCRN3, GYPA, GRM1, MYO7A, SEPTIN1, EIF2AK3, CLEC11A, HTR1B, P2RX7, P4HB, EPB41, FUT3, DYRK1A, HLA-DRB4, ALOX5, CA4, WT1, HTR3C, BNIPL, INA, GAK,
LONP1, EZH2, TMTC1, AIRE, SLC27A3, LTA, POLG, CTCF, MGST1, NLRP3, ALAS1, MAGEA3, CILK1, LAMA2, MVD, LST1, AMELY, MBTPS2, UPK3A, OR2Y1, CISH, NTSR1, IGLV2-8, COL6A5, CSTB,
DDR1, GCDH, HSPA9, PGGT1B, KPRP, ACAP3, USP9X, TNNT2, HAVCR1, GPR176, GCLM, FOXC2, PIN1, YARS1, ID3, TYK2, DNASE1, TRPV2, SHD, PDYN, FOXJ1, PRODH, CASP7, WIF1, STAT2,
SERPINB3, C1R, SIX2, UCP3, MIA, DNAJC15, OCM2, SIX1, AMELX, PERP, PPARGC1A, PTGES, AMN1, PRSS3, PRIMA1, RSPO1, TCF7L2, HOXC8, PIR, AKAP13, CHEK2, SPR, TOM1L1, AKR1C2, RAI2,
TFPI, PRKAR1A, DUSP13B, RELB, MT2A, LMNB2, L1CAM, EPHA2, FREM3, RPS6, BOC, MGAT4C, BMS1, ATP5F1E, PLD2, LDB1, ENG, TP53INP1, RIGI, TFEB, USP1, BSCL2, APPL1, SRPX2, FGFBP1,
PSD2, NSDHL, TYMS, RHD, CD33, RIPK1, CS, FECH, CYP2R1, TRAC, THEM4, PTN, IK, BCKDHA, MARK1, KRT76, WRNIP1, IL36R, KDM6B, LYPD3, MN1, LAMA5, NEUROD1, SMN1, MRGPRD,
PKM, IFT122, MED12, KLRK1, AIM2, POLB, BLOC1S4, SMPD2, KARS1, CD1D, NR1H3, CTSK, PHB2, DDN, CST4, BTN2A1, SIRPA, SNCA, AGPAT2, QDPR, TLR8, NKX2-1, FGF8, NDUFAB1, PPT1,
TPRG1L, PLCD3, DLG1, APAF1, GALT, BLOC1S6, DRD1, EPN3, ABCD1, TSC2, ACKR5, SGPL1, CDC25A, SDCBP, TAS2R38, VIT, TFEC, PTPN3, IL6R, APCDD1, VPS11, TBX3, TNFRSF11B, MFF, KLK1,
MDH2, MAPK11, CTNNBIP1, RHOB, LCE2B, SDR16C5, TMEM79, SNRPD2, ARNT, PCK1, CASP4, XYLT1, AGAP2, CHAT, PVALB, PPBP, IL7, HPS5, RPS6KA5, IL1R2, CRTAP, CFTR, SERPINA4, XRCC3, KLK4,
CELF4, IFNL1, PPY, COL2A1, CYP3A4, ACADVL, NR3C2, CTSG, CPZ, TFDP1, P3H1, MUC2, ATP7A, SLFN13, COL14A1, SPX, MSLNL, APRT, BIRC2, CFB, CALB1, FOXO1, YBX2, KLF5, NCAPG,
ARHGAP36, GDF15, MAP4, KLK12, FBXW7, ANKS1A, TRPC4AP, PYGL, ARHGAP31, NPPB, RARA, OCRL, GABRA2, PEX12, FOLH1, APOA2, CD38, ZYX, DAPK1, ASPH, CAPNS1, ACO2, KERA, FBLN2, SIRT3,
PDPR, TCF19, CENPS, KCNAB2, BCL2L11, CHRNA3, ZNF396, MIR31, SERPINB4, PMM2, MAP3K5, ADK, DKK3, IFNK, CD46, ATRN, OGFR, AKR1C1, PCK2, PTPA, ADAMTS20, A1CF, FREM2, AKR1C3, MCHR1,
SERPINE2, SMAD5-AS1, TFAP2B, PNLIP, CHUK, ROS1, NPEPPS, AP1AR, PRKCH, AMH, GGA2, EDC3, FOXM1, ATAD3A, MSH6, NIPBL, MDK, CXCL13, DEK, ERN1, ABCC1, MMP25, UCN, GPX8, BMPR1A,
CARD14, P2RY2, ERCC8, CHM, TWIST1, E2F3, KIF1B, MPZL3, ERCC4, ADGRE1, ITGB3, VWA3A, C1orf159, FNDC5, CIB1, DHRS9, PALS1, CPSF4, TANGO6, LCE1F, PLEKHG7, AHNAK, TIPE3, UBXN2B, ITGB7,
ZNF423, F12, CD74, WIPF2, PDE4A, UBN1, APOD, SCGB1A1, SELENOS, KRT36, AXL, CREBBP, KLHL17, MAD2L2, CDC25C, RPE65, ELOVL4, TECPR2, MEFV, KNL1, ARPC3, RAG1, IRS2, RAD50, SEPTIN4,
TWIST2, ABCA7, GGCT, CYP2C9, AMFR, PIAS3, GMDS, NRG1, PRG4, GC, IGFBP4, MST1, AZGP1, PSEN1, GK, KRTAP1-3, NADK, HERC2, DIABLO, VARS1, FOXG1, GLA, RER1, CDK2AP1, NRP1,
NUTM1, XYLT2, IL34, AGL, GLS, TTC6, PEX13, CDH5, RHCE, EEF1A1, CXCL6, TPM3, SLC35G5, SGCE, HES5, PYGB, APOBEC3A, CD55, MEGF6, HYLS1, BLMH, CERT1, ADAMTS9, LGMN, AKR1B1,
COX4I1, LPIN1, COX5A, AQP10, CYP11B1, SERPINA12, PSORS1C1, ARSB, DAG1, SUFU, LAMP2, RPS6KA1, ERCC1, AGRP, CDH13, PYGM, NPR1, LY86, CRYGD, OXTR, NFIA, MAML1, DSPP, SCP2, SIRT6,
MIR146A, KLRD1, PTH1R, NUCLEOLIN, PLXNC1, CDK11A, AKT2, CA1, LARGE1, NCF4, SGK3, NF2, FCER1A, FKBP14, SNRNP40, CIITA, SACS, ADRB1, ADAM9, PRDX2, KMO, DYNLL1, PDLIM1, SPPL2B, PPIA,
NPTX2, HK1, HSF4, MAP2K4, CDX2, EIF4E, CHKA, NFAT5, CD22, EIF4EBP1, NCS1, RILPL2, TXLNG, GPX6, MID2, SYTL4, ELOVL1, PDGFA, KDM1A, TAT, AMY2A, PRKD1, IFI16, FGF9, COLQ,
ITGA9, CLDN18, MRAP, CA6, PTPRK, DAOA, MOGS, WEE1, MAP1LC3B, FAP, MCUB, TPM1, IGLV2-14, AMT, MAP3K7, RTKN2, REN, CNN2, IAPP, CAST, KAT5, AIFM1, CGN, ALG2, SHF,
SHC4, GAL, DLX3, POU5F1, NISCH, ITGAV, F5, TEK, LHFPL5, CRNN, ACLY, GRHL2, RHOA, TTC4, HMBS, ANO7L1, KLK15, HPX, MGRN1, GLE1, MON1A, ZFHX3, CD27, NLRP1, ELL,
WDR20, MCRIP2, SH3KBP1, ELMO2, DLD, TRAPPC9, TMPRSS15, NPTXR, CCND2, AOC3, INTS11, CXCL14, TMSB4X, IGFL1, PDCL2, PAQR3, TGFBI, BCS1L, TAF8, RPS3, PDXK, GPC3, SDHD, GMNN, AMIGO2,
ENGASE, C4A, REXO2, RPL13, CST3, WDR48, PRNP, LRMDA, KRT80, F10, PSMC6, FOXA1, CREM, INSIG2, HNRNPC, FNIP1, PLK1, ASS1, ANKRD11, KRT84, STAB2, PFAS, HOXA9, ZNF704, CDCP2,
ECPAS, PTK2, PKN1, EOGT, PMP22, TYMP, SLC27A1, MUC4, CMC1, TMA7, GYPE, CELF3, KRTAP3-2, PAM16, BEST1, CDC45, MYH9, DKK4, SASH1, PADI2, FKBP4, FADS1, DHRSX, SERPINA1, IL15,
CBL, SCCPDH, CYP2E1, BAZ2A, TMEM11, EXOC6B, SULT4A1, PNPLA3, SKP2, PTBP3, HLA-DRB5, ITGB8, AURKB, PLA2G10, EP300, BHLHE22, MAP2K1, DLX5, LRP6, CCND3, ELOVL5, APOC1, ALDH1A1, MFAP5, FGFR4,
CRLF2, ERV3-1, S100P, CGB7, TGM6, PRLR, NLN, NR1H4, DAO, SRCIN1, HEY1, DARS1, DRD5, HYI, RAI1, ZKSCAN7, NOCT, SERINC3, OSTC, CGB5, DKKL1, RYR1, POSTN, GNAT3, YES1,
KIF11, IRF3, IGF2-AS, EN2, RBFOX3, SLFN14, NOC2L, ABHD5, RASIP1, KCNK9, BEST3, CCR8, ICAM2, TBX15, NRTN, EFNA5, LYPD5, FRZB, B4GALNT2, STX2, SRI, MLLT1, HLCS, OPN3, CHRNA5,
THRSP, ADH1B, SOX1, CCDC27, STK11, BCAM, ADGRL4, GUCY2C, MRE11, ZNF135, FZD3, ESD, PDLIM4, ERCC6, RARB, CCNE2, RGS2, PSEN2, FLT4, ACOT7, TNFRSF21, TFPI2, GAS6, SH3YL1, SAT1,
SPSB1, PLET1, MRC2, MYO18A, COL13A1, RAD51, HOXD13, LGALS3BP, EPC2, RD3, CGB3, DYNC1H1, GSDMA, NEXN, MIER1, CGB8, RABGGTA, SUGP1, FCGR1A, NTRK1, IL7R, TNS3, MSN, DNAJB4, KDM5A,
GBE1, RIPK4, H6PD, BTG3, FANCB, AMBP, GNG2, UROS, SETD2, LMAN1, AUH, ELF5, VPS33A, FXYD5, RRM1, NFKB1, PFKM, HAX1, AP2B1, SMAD5, COQ2, NR1I2, PPP6R3, NFE2L1, PTK6,
UBAC1, CLDN3, MIR137, LCN1, RUNX3, HSF1, SNHG28, PCCA, VSIG8, MRI1, PSORS1C2, CRABP1, KLKB1, RPSA, SP3, DSN1, CCDC7, ANXA8L1, FBLIM1, EPHB3, B4GALT6, TMEM51, BIRC7, PDLIM7, MIR145,
KLRB1, CMKLR1, JAG2, VEZF1, TPI1, CRHR2, RHBDL2, TNS1, CDCA5, BECN1, NPPA, PEX1, APCS, GNPTAB, SIPA1L1, TAMALIN, FANCD2, ZFYVE9, NIN, LTB4R, KCNQ1, CYP4F8, ROM1, THBS4, ODF1,
TXNL4B, NOX1, IL4R, STAU1, ZIC1, TK1, MMP26, CD274, TFG, A2ML1, GLMN, MTDH, CSPG4, CXCL3, CD99, LRRC28, HMGCL, CCN4, KCNJ10, PARK7, ACTN4, TKT, TMEM45A, RRM2, TBX2,
GRM3, KRT79, HELLS, MYOG, MPDZ, CAVIN1, CFAP90, PAK1, KLK13, GAST, ISL1, BLVRB, TACSTD2, TDG, ATG5, AFDN, GZMH, SHARPIN, YJU2B, CHMP2A, CASK, NDUFA5, HLA-DQB3, USP53, CUTA,
SYK, TAAR6, NSUN2, PLIN3, HOXB13, HNMT, ANTXR2, ABCC8, MAPK1, CCNQ, PKLR, ZBTB25, MIR27B, CD2, SETD1A, LATS2, PON2, KIN, MAT1A, YBX1, DHX9, PDIA3, CXCR4, BLOC1S3, POLK,
GLIS1, LDB3, TPT1, COA8, OGA, EBP, FER, SLC25A17, ACTA1, HDAC10, HES6, RFC1, UGP2, SMCP, TNFRSF19, FANCA, CALCR, SUMF2, E2F1, EMP3, NPM1, IRF2, MIR184, IFNGR1, PHF12,
MSRA, TNN, HDAC2, UBIAD1, MTAP, SLC24A4, MAVS, IL11, GPX2, TCL1A, VNN3P, ADM2, CCL4L2, SRRM2, PGC, PPP2R2A, PAOX, NID2, CDON, IHH, CD82, TRAF6, PLTP, DCPS, GSTO1,
HEY2, HOXA1, CYP4F22, SPIN3, NALF2, PEX19, LSP1, HDC, POU5F1B, GEN1, TCHHL1, SSTR1, PLXNA2, EHF, UGDH, CDH11, LDHA, ZNF77, IFI30, CCL4L1, EMC8, CCSER2, CFAP74, IL16, HLA-DQA2,
IFITM2, NR4A2, LDLRAD4, UGT1A1, XRCC1, FRS2, STAT5A, XG, FICD, PAX1, CLEC7A, HSPB1, BRAF, SLC7A11, TLR10, ARG1, PRDM9, VPS39, MYT1L, CSF1, ANKRD54, RCC1, MAX, TCN2, DUSP6,
SPTAN1, HFE, VEGFB, GRN, CUX1, CCL1, TXNDC9, PLEK, CLIP1, NMT1, TCF7, PARD6A, SACK1D, RECQL4, MPZ, LOXL1, HOXC12, LTA4H, RO60, THPO, PTP4A2, BCL11B, TIAM1, XDH, GSTM2,
UGT1A9, CCR1, RAG2, ACOX3, ESAM, LMBRD1, STAT5B, RND3, PEBP1, WAC, GZMK, COIL, NUTF2, RGS11, CDC6, FOXE1, CETP, CHIA, ALDH1A2, FRMD6, GARRE1, ZCCHC14, ACBD4, SUN2, MS4A14,
EFNA3, SLC22A14, CRAMP1, THRB, CAV2, CNOT2, COPS2, CIDEC, PML, STK26, SHMT1, GRIN2B, DUOX1, TBCD, SHC2, DNMT3A, SIRT7, SLC5A8, HNRNPDL, PIN4, CA13, GPR162, TREX2, SPAG9, ABCA5,
CYP2C18, GRB10, TSC22D1, SRF, SPTB, HPD, NCOR1, TMPRSS11E, ALPI, MEA1, RRP1, FNIP2, DHODH, CYP2S1, VCP, USP4, GNS, SLFN5, TTN, RFC3, SYMPK, UPK2, NCOA1, KRT77, CDCA8,
RPH3A, HNRNPU, SRD5A1, PROCR, BAD, FLAD1, SFRP1, WRN, HGFAC, TRIM15, SACK1G, HTR7, TRIM32, SAA2, TRIM10, MLYCD, MLST8, OGG1, CYFIP2, BIRC3, TXNRD2, TADA2B, KRTAP5-5, KRT78, DHCR24,
MIGA1, ZEB1, MYO5C, HTR6, AHRR, SIRT2, GZMM, ST7, SERPINA6, CYP26B1, SOX8, PTGDR2, CARD16, BTAF1, DNASE2, PCSK9, TJP2, PLD1, MRPL13, C9orf50, OXT, HMCN1, POR, GSC2, LCAT,
EBF1, DEFB104B, HTR3D, PNMA1, SPTA1, ATF6, SP7, WNT6, PHF1, SIX5, IGLV5-48, SLC35A2, BOLL, LGALS8, GNL1, ALDH4A1, ADAR, HMGN1, RPL13A, KCNK6, ATL1, NDUFA8, SEMA4B, NFATC1, KIR2DL1,
ACSS2, COL5A3, EXPH5, VPS72, ITGA1, NR1H2, BAK1, CDAN1, NRXN3, STING1, CRY1, SELENBP1, CORIN, FGF3, MREG, FBXL20, LGI3, LINC03124, HLA-DRA, RNF25, USP2, TBX18, DKK2, PHB1, FAT4,
HEXB, SLC35G2, TBPL1, SSTR4, SPRR2D, HOXB4, GART, RORA, POFUT1, GSTM3, CYB561, GPD1, NR4A1, S100A1, TMPRSS11D, TRAIP, FGF18, TXNRD3, LTBP2, UGT1A8, FPR1, GDF5, RAB21, PINX1, VIL1,
CCDC62, PCSK7, PFN2, CD37, CLU, ADAM12, CCR10, IGFBP6, RNF34, UGT1A4, SELPLG, GPX7, NUMBL, PAX7, ALOX12, IPO13, PSD, ADAM22, PRC1, BACE1, PRKCZ, ING1, PCNT, AK2, PHIP,
IL32, AK6, CSN2, WNT7B, HTR3E, TRIM26, VGLL1, FCER1G, THNSL2, MARCKS, NBPF1, SKP1, MTERF3, IGFLR1, AAAS, ABCD2, IL18BP, PCSK6, HOXA5, SULT1E1, SOD1, CSNK2A1, IRAK1, PPA2, ADRA1D,
TIE1, DDX21, FYRD1, ISLR, OGT, NGB, SPRY4, MAGEC1, PNPLA6, EPOR, NOD2, MMAA, LCT, ANXA4, TRAF3, ABCF2, TMPRSS13, FLOT2, SCAI, ABCG1, FAM78A, SH2D3A, TRADD, RAB30, CAND2,
ATF1, CX3CL1, ANXA6, HSPH1, ZCCHC7, SERPINB7, TNNI3, CSK, CYP2A6, SMC5, GCHFR, DHH, AQP8, DNAH14, DNAH12, CD81, RNASEL, MYBL2, ZMYM2, ROCK1, BAG1, OR2G3, CD48, APOC3, TAFAZZIN,
CALML3, RASGRP1, RILP, KRTAP2-3, PSCA, MSS51, IMMT, PHGDH, ACAA1, CNFN, ACP4, CYREN, XPO1, PRDM16, GJD2, KANK2, IGLL5, LSM1, CLMB, FGF6, NQO2, ACAT1, HMGA1, MICOS13, AWAT1,
GYS1, GUK1, TCF4, NTRK2, MAML2, KANK1, SLC7A4, TBXT, SPIN2A, SPIN2B, EEF1A1P6, ASMT, UGT1A7, BBS12, MKNK1, FFAR2, PPM1D, RIPK3, MEOX2, AADACL3, MAG, CFP, LACRT, CPOX, FAR1,
PRKCA, OTX2, SP8, CCNE1, MAN2C1, TFAP2C, GRM2, SLC17A7, ZNF271P, TRIM29, USF2, PLA2G4A, CD163L1, SCGB1D1, TNFSF4, BUB1B, IRF4, UGT1A10, ADD1, MTMR10, IL17RA, UGT1A5, BCAN, ALDH3A1, GPR135,
OAF, GGA1, CEACAM8, CLCA2, RASSF1, ETFA, SSTR3, AP1S3, PPP1R13L, OVOL2, DNAH9, PRDX6, LGSN, RMDN3, SPAG11B, CYP19A1, PRRG4, PLAGL1, HDGF, FZD1, TSHR, TRIM36, EPHX2, TRDN, MBD4
